Organism: Mus musculus
Source: Gene Ontology annotations
Aspect: biological process
Evidence codes: IDA direct assay; IEA electronic annotation; ISO sequence orthology; ISS sequence or structural similarity

Genes annotated directly (4):
- Nr1h4 (nuclear receptor subfamily 1, group H, member 4): involved in, ISO
- Sik1 (salt inducible kinase 1): involved in, IDA PMID:19244231
- Sirt1 (sirtuin 1): involved in, IEA; ISO
- Tmx1 (thioredoxin-related transmembrane protein 1): involved in, ISS; IEA; ISO

GO term: negative regulation of triglyceride biosynthetic process
Any process that decreases the rate, frequency, or extent of triglyceride biosynthesis. Triglyceride biosynthesis is the collection of chemical reactions and pathways resulting in the formation of triglyceride, any triester of glycerol.
Identifier: GO:0010868
Synonyms: negative regulation of triacylglycerol biosynthetic process
Parent terms: is a regulation of triglyceride biosynthetic process; is a negative regulation of lipid biosynthetic process; is a negative regulation of triglyceride metabolic process
Regulates: negatively regulates triglyceride biosynthetic process
